Organism: Homo sapiens
Source: Harmonizome dataset GO Biological Process Annotations 2015
Set type: biological process

Genes (93):
ABHD12, ABHD5, ABHD6, ACACA, ACLY, ACSL1, ACSL4, ACSL5, ACSL6, AGPAT1, AGPAT2, AGPAT3, AGPAT4, AGPAT5, ANG, APOA2, APOA5, APOB, APOBR, APOC1, APOC3, APOE, APOF, APOH, CAT,
CAV1, CAV3, CETP, CPS1, CPT1A, CYP2E1, DAGLA, DBI, DGAT1, DGAT2, DGKD, DGKK, ELOVL1, ELOVL2, ELOVL3, ELOVL4, ELOVL5, ELOVL6, ELOVL7, FABP4, FASN, G6PC1, GK, GPAM, GPAT2,
GPAT3, GPAT4, GPD1, GPD1L, GPX1, HSD17B12, INSIG1, INSIG2, LCLAT1, LIPC, LIPE, LIPF, LPCAT1, LPCAT4, LPIN1, LPIN2, LPIN3, LPL, MGLL, MOGAT1, MOGAT2, MOGAT3, NKX2-3, PCSK9, PGS1,
PLCE1, PLIN1, PNLIPRP2, PNPLA2, PNPLA3, PPP1CA, PPP1CB, PPP1CC, PRKACA, PRKACB, PRKACG, PTPN11, SIRT1, SLC22A4, SLC25A1, SLC27A5, TECR, TNXB

Gene list: acylglycerol metabolic process
The chemical reactions and pathways involving acylglycerol, any mono-, di- or triester of glycerol with (one or more) fatty acids. (Gene Ontology, GO_0006639)
Link: http://amigo.geneontology.org/amigo/term/GO:0006639
